Organism: Saccharomyces cerevisiae
Source: YeastEnrichr library WikiPathways 2018
Set type: genes taking part in a curated pathway

Genes (41):
MDH3, TDH3, HXK2, GPM1, PDC5, ACS1, ALD6, PDC1, ADH3, ADH4, ALD4, LAT1, PYC2, ENO1, PYC1, ENO2, TPI1, LPD1, ADH2, FBP1, ACS2, CDC19, PYK2, PFK1, PGK1,
FBA1, PDA1, PGI1, MDH1, PDB1, PDC6, PFK2, ADH1, TDH2, MAE1, HEM15, OAC1, HXK1, ADH5, MDH2, PDX1

Gene list: Glycolysis and Gluconeogenesis WP515
